# Macrophage, Gastric corpus

Organism: Homo sapiens
Source: CellMarker 2.0
Tissue: Gastric corpus
Condition: normal

Marker genes (1):
- CD68 (CD68 molecule): experiment (PMID 30661053)

Cell Ontology: CL:0000235
Papers: Tumour-associated macrophages-derived CXCL8 determines immune evasion through autonomous PD-L1 expression in gastric cancer. Gut 2019 (PMID 30661053)
